Organism: Drosophila melanogaster
Source: Alliance of Genome Resources curated wild-type expression

Genes expressed here (4):
- asrij (asrij): (third instar larval stage, immunohistochemistry) PMID:22110713
- eater (eater): (late third instar larval stage, in situ reporter) PMID:21809435
- shg (shotgun): (third instar larval stage, immunohistochemistry) PMID:15857916
- trol (terribly reduced optic lobes): (second instar larval stage, in situ reporter) PMID:23510717

Structure: secondary lobe of embryonic/larval lymph gland
Second most anterior pair of lobes of the third instar larval lymph gland. They are bulbous like the anterior lobes, but smaller than them. It is composed of prohemocytes, and rarely it contains a differentiated cell.
Identifier: FBbt:00001670
Synonyms: middle lymph gland pair
Parent terms: is a embryonic/larval lymph gland
